# age related macular degeneration 1

Organism: Drosophila melanogaster
Source: Alliance of Genome Resources disease annotations
Evidence codes: IEA electronic annotation

An age related macular degeneration associated with polymorphism in the hemicentin gene (HMCN1) on chromosome 1q25.3-q31.1.

Associated genes (2):
- LpR1 (Lipophorin receptor 1): implicated via orthology, IEA based on Vldlr (Mmu)
- LpR2 (Lipophorin receptor 2): implicated via orthology, IEA based on Vldlr (Mmu)

Identifier: DOID:0110014
Synonyms: age related maculopathy 1; ARMD1
Parent terms: is a age related macular degeneration
